Organism: Xenopus tropicalis
Source: Gene Ontology annotations
Aspect: biological process
Evidence codes: IBA biological aspect of ancestor; ISS sequence or structural similarity

Genes annotated directly: acts upstream of or within, ISS (4):
- prickle1 (prickle planar cell polarity protein 1)
- ripply3 (ripply transcriptional repressor 3)
- cer1 (cerberus 1, DAN family BMP antagonist)
- dvl2 (dishevelled segment polarity protein 2)

Genes annotated directly: involved in, IBA (4):
- cdx1 (caudal type homeobox 1)
- cdx2 (caudal type homeobox 2)
- cdx4 (caudal type homeobox 4)
- lefty1 (left-right determination factor 1)

Further genes annotated to more specific terms (10):
- mesp2 (mesoderm posterior bHLH transcription factor 2)
- mespa (mesoderm posterior homolog A)
- mespb (mesoderm posterior homolog B)
- pld6 (phospholipase D family member 6)
- pum1 (pumilio RNA binding family member 1)
- tdrd1 (tudor domain containing 1)
- tdrd5 (tudor domain containing 5)
- tdrd6 (tudor domain containing 6)
- tdrd7 (tudor domain containing 7)
- tdrkh (tudor and KH domain containing)

GO term: anterior/posterior axis specification
The establishment, maintenance and elaboration of the anterior/posterior axis. The anterior-posterior axis is defined by a line that runs from the head or mouth of an organism to the tail or opposite end of the organism.
Identifier: GO:0009948
Parent terms: is a axis specification; part of anterior/posterior pattern specification
Child terms with annotated genes: oocyte anterior/posterior axis specification (7); anterior/posterior axis specification, embryo (7); somite rostral/caudal axis specification (3); intracellular mRNA localization involved in anterior/posterior axis specification (1)
